GO term: regulation of cell adhesion molecule production
Species: Mus musculus
Database: Gene Ontology annotations
Description: Any process that modulates the rate, frequency or extent of cell adhesion molecule production. Cell adhesion molecule production is the appearance of a cell adhesion molecule as a result of its biosynthesis or a decrease in its catabolism.
Identifier: GO:0060353
Parent terms: is a regulation of cellular process
Regulates: regulates cell adhesion molecule production
Child terms with annotated genes: negative regulation of cell adhesion molecule production (6); positive regulation of cell adhesion molecule production (2)
Aspect: biological process
Evidence codes: ISO sequence orthology

Genes annotated directly (1):
- Fut7 (fucosyltransferase 7): involved in, ISO

Further genes annotated to more specific terms (8):
Apoa1, Aqp4, Crebbp, Glrx, Ifnb1, Myocd, Notch1, Notch4
